Organism: Homo sapiens
Source: Human Phenotype Ontology gene annotations
Further genes annotated only to more specific terms: 333

Genes with this phenotype in their diseases (4):
- AASS (aminoadipate-semialdehyde synthase): Saccharopinuria (ORPHA:3124, very frequent)
- AGXT (alanine--glyoxylate aminotransferase): Primary hyperoxaluria type 1 (ORPHA:93598, very frequent)
- DCXR (dicarbonyl and L-xylulose reductase): Pentosuria (ORPHA:2843, very frequent)
- SUGCT (succinyl-CoA:glutarate-CoA transferase): Glutaric acidemia type 3 (ORPHA:35706, very frequent)

Phenotype: Abnormal circulating enzyme concentration
Any deviation from the normal concentration of an enzyme in the blood circulation.
Identifier: HP:0011021
Synonyms: Abnormality of circulating enzyme level
Parent terms: is a Abnormal circulating protein concentration
Child terms with annotated genes: Elevated circulating beta-hexosaminidase activity (2); Abnormal circulating creatine kinase activity (331)
